Organism: Homo sapiens
Source: Gene Ontology annotations
Aspect: molecular function
Evidence codes: EXP inferred from experiment; IEA electronic annotation; ISS sequence or structural similarity; NAS non-traceable author statement

Genes annotated directly (2):
- DPH1 (diphthamide biosynthesis 1): contributes to, ISS; IEA | enables, IEA; ISS
- DPH2 (diphthamide biosynthesis 2): contributes to, ISS; IEA | enables, EXP PMID:20559380; IEA

Complexes and other annotated entities (1):
- 2-(3-amino-3-carboxypropyl)histidine synthase complex: enables, NAS PMID:30877278

GO term: 2-(3-amino-3-carboxypropyl)histidine synthase activity
Catalysis of the reaction S-adenosyl-L-methionine + L-histidine-[translation elongation factor 2] = S-methyl-5-thioadenosine + 2-[(3S)-3-amino-3-carboxypropyl]-L-histidine-[translation elongation factor 2].
Identifier: GO:0090560
Parent terms: is a transferase activity, transferring alkyl or aryl (other than methyl) groups
